Gene set: Regulation of Tumor Necrosis Factor Production (GO:0032680)
Species: Homo sapiens
Database: Enrichr library GO Biological Process 2026
Set type: genes annotated to a Gene Ontology biological process
Resource: http://www.geneontology.org/

Genes (146):
- ADAM10 (ADAM metallopeptidase domain 10)
- ADAM17 (ADAM metallopeptidase domain 17)
- ADIPOQ (adiponectin, C1Q and collagen domain containing)
- AGER (advanced glycosylation end-product specific receptor)
- APP (amyloid beta precursor protein)
- ARFGEF2 (ARF guanine nucleotide exchange factor 2)
- ARG2 (arginase 2)
- ARHGEF2 (Rho/Rac guanine nucleotide exchange factor 2)
- AZU1 (azurocidin 1)
- BPI (bactericidal permeability increasing protein)
- C1QTNF4 (C1q and TNF related 4)
- C5AR2 (complement C5a receptor 2)
- CACTIN (cactin, spliceosome C complex subunit)
- CCL19 (C-C motif chemokine ligand 19)
- CCL3 (C-C motif chemokine ligand 3)
- CCR2 (C-C motif chemokine receptor 2)
- CD14 (CD14 molecule)
- CD2 (CD2 molecule)
- CD33 (CD33 molecule)
- CD47 (CD47 molecule)
- CHRNA7 (cholinergic receptor nicotinic alpha 7 subunit)
- CIDEA (cell death inducing DFFA like effector a)
- CLEC4A (C-type lectin domain family 4 member A)
- CLEC7A (C-type lectin domain containing 7A)
- CLU (clusterin)
- CX3CL1 (C-X3-C motif chemokine ligand 1)
- CX3CR1 (C-X3-C motif chemokine receptor 1)
- CYBA (cytochrome b-245 alpha chain)
- DDT (D-dopachrome tautomerase)
- DEFB114 (defensin beta 114)
- DHX9 (DExH-box helicase 9)
- DICER1 (dicer 1, ribonuclease III)
- ELF4 (E74 like ETS transcription factor 4)
- EPHB2 (EPH receptor B2)
- FADD (Fas associated via death domain)
- FCGR1A (Fc gamma receptor Ia)
- FCGR2A (Fc gamma receptor IIa)
- FCGR2B (Fc gamma receptor IIb)
- FCGR2C (Fc gamma receptor IIc (gene/pseudogene))
- FCGR3A (Fc gamma receptor IIIa)
- FOXP1 (forkhead box P1)
- FRMD8 (FERM domain containing 8)
- FXR1 (FMR1 autosomal homolog 1)
- FZD5 (frizzled class receptor 5)
- GAS6 (growth arrest specific 6)
- GHRL (ghrelin and obestatin prepropeptide)
- GHSR (growth hormone secretagogue receptor)
- GSTP1 (glutathione S-transferase pi 1)
- HAVCR2 (hepatitis A virus cellular receptor 2)
- HLA-E (major histocompatibility complex, class I, E)
- HMGB1 (high mobility group box 1)
- HSPB1 (heat shock protein family B (small) member 1)
- IFIH1 (interferon induced with helicase C domain 1)
- IFNG (interferon gamma)
- IFNGR1 (interferon gamma receptor 1)
- IGF1 (insulin like growth factor 1)
- IL10 (interleukin 10)
- IL12B (interleukin 12B)
- IL17A (interleukin 17A)
- IL1A (interleukin 1 alpha)
- IL23A (interleukin 23 subunit alpha)
- IL33 (interleukin 33)
- IL37 (interleukin 37)
- IL4 (interleukin 4)
- IL6 (interleukin 6)
- ILRUN (inflammation and lipid regulator with UBA-like and NBR1-like domains)
- IRAK3 (interleukin 1 receptor associated kinase 3)
- ISL1 (ISL LIM homeobox 1)
- JAK2 (Janus kinase 2)
- LBP (lipopolysaccharide binding protein)
- LGALS9 (galectin 9)
- LILRA2 (leukocyte immunoglobulin like receptor A2)
- LILRA4 (leukocyte immunoglobulin like receptor A4)
- LILRA5 (leukocyte immunoglobulin like receptor A5)
- LILRB1 (leukocyte immunoglobulin like receptor B1)
- LILRB4 (leukocyte immunoglobulin like receptor B4)
- LPL (lipoprotein lipase)
- LTF (lactotransferrin)
- LY96 (lymphocyte antigen 96)
- MAPKAPK2 (MAPK activated protein kinase 2)
- MAVS (mitochondrial antiviral signaling protein)
- MC1R (melanocortin 1 receptor)
- MIF (macrophage migration inhibitory factor)
- MMP8 (matrix metallopeptidase 8)
- NFKBIL1 (NFKB inhibitor like 1)
- NLRC3 (NLR family CARD domain containing 3)
- NOD2 (nucleotide binding oligomerization domain containing 2)
- NR1H4 (nuclear receptor subfamily 1 group H member 4)
- NRDC (nardilysin convertase)
- OAS1 (2'-5'-oligoadenylate synthetase 1)
- OAS2 (2'-5'-oligoadenylate synthetase 2)
- OAS3 (2'-5'-oligoadenylate synthetase 3)
- ORM1 (orosomucoid 1)
- ORM2 (orosomucoid 2)
- PF4 (platelet factor 4)
- PLCG2 (phospholipase C gamma 2)
- POMC (proopiomelanocortin)
- PSEN1 (presenilin 1)
- PSMA1 (proteasome 20S subunit alpha 1)
- PSMA2 (proteasome 20S subunit alpha 2)
- PSMA3 (proteasome 20S subunit alpha 3)
- PSMA4 (proteasome 20S subunit alpha 4)
- PSMA5 (proteasome 20S subunit alpha 5)
- PSMA6 (proteasome 20S subunit alpha 6)
- PSMA7 (proteasome 20S subunit alpha 7)
- PSMB1 (proteasome 20S subunit beta 1)
- PSMB10 (proteasome 20S subunit beta 10)
- PSMB2 (proteasome 20S subunit beta 2)
- PSMB3 (proteasome 20S subunit beta 3)
- PSMB4 (proteasome 20S subunit beta 4)
- PSMB8 (proteasome 20S subunit beta 8)
- PSMB9 (proteasome 20S subunit beta 9)
- PTPN11 (protein tyrosine phosphatase non-receptor type 11)
- PTPN22 (protein tyrosine phosphatase non-receptor type 22)
- PTPN6 (protein tyrosine phosphatase non-receptor type 6)
- PTPRC (protein tyrosine phosphatase receptor type C)
- PTPRJ (protein tyrosine phosphatase receptor type J)
- PYCARD (PYD and CARD domain containing)
- RARA (retinoic acid receptor alpha)
- RIGI (RNA sensor RIG-I)
- RIPK1 (receptor interacting serine/threonine kinase 1)
- SELENOS (selenoprotein S)
- SETD4 (SET domain containing 4)
- SIRPA (signal regulatory protein alpha)
- SLAMF1 (signaling lymphocytic activation molecule family member 1)
- SPHK2 (sphingosine kinase 2)
- SPN (sialophorin)
- STAT3 (signal transducer and activator of transcription 3)
- SYK (spleen associated tyrosine kinase)
- SYT11 (synaptotagmin 11)
- TGFB1 (transforming growth factor beta 1)
- THBS1 (thrombospondin 1)
- TIRAP (TIR domain containing adaptor protein)
- TLR1 (toll like receptor 1)
- TLR2 (toll like receptor 2)
- TLR3 (toll like receptor 3)
- TLR4 (toll like receptor 4)
- TLR9 (toll like receptor 9)
- TNFAIP3 (TNF alpha induced protein 3)
- TNFRSF8 (TNF receptor superfamily member 8)
- TWIST1 (twist family bHLH transcription factor 1)
- TYROBP (transmembrane immune signaling adaptor TYROBP)
- VSIR (V-set immunoregulatory receptor)
- WNT5A (Wnt family member 5A)
- ZC3H12A (zinc finger CCCH-type containing 12A)
- ZFP36 (ZFP36 zinc finger CCCH-type)
